PMC3553066-2043-9113-2-22-S6.xlsx-mCOPA-Tomlins2007-up-Gene Symbol
Homo sapiens, Enrichr library Rummagene signatures

Study: PMC3553066
Set type: gene sets mined from supplementary tables of open-access papers
Resource: https://rummagene.com/

Labelled up (312):
AANAT, ABI1, ACER3, AGO2, ALKBH1, AMACR, AMZ1, ARHGAP1, ARHGEF28, ARL6IP1, ASAP1, ASAP2, ASF1B, ASNS, ASPN, ASPRV1, ASXL2, ATP2B1, ATP5MC1, ATP5MC2, ATP6V1B2, ATP6V1F, ATP6V1G1, ATP8A1, AURKA,
BAZ1A, BCLAF3, BEX1, BEX2, BHLHE41, BMP7, BRD3, BRPF1, CADPS, CAMSAP2, CAPN12, CARMIL1, CASP6, CBR4, CCDC186, CCDC50, CCDC88A, CCNI, CCS, CDON, CEACAM19, CEP55, CHEK1, CHERP, CHML,
CHPT1, CHUK, CKS1B, CKS2, CNOT4, CNOT9, CNTN3, CORO7, COX18, CRMP1, CSE1L, CSGALNACT2, CSTB, CTDSPL, CXCL14, CYB5R5, DDC, DDIT3, DHX34, DICER1, DLGAP5, DNAAF2, DOK1, DPAGT1, DRAP1,
DUSP5, DYNC1I2, E2F3, E2F5, EEIG1, EGFR, EHD1, EIF2S3, EIF2S3B, ENTR1, ENTREP3, ERO1A, ESYT2, ETV1, EXT1, F5, FABP5, FABP5P3, FAM120A, FAM222B, FANCG, FBXO46, FGF12, FGFR1OP2, FH,
FKBP10, FKBP6, FRY, FUT8, FXR1, FZD8, GABPB1, GALNT13, GBA2, GIPC1, GNA12, GNAS, GPR88, GRIP1, GSAP, GTPBP2, GUCY1A2, HIGD1A, HMGXB4, HPCAL1, HPRT1, IFI44L, IGSF11, IMPA1, INPP4A,
INSM1, INTS1, ITGB1, ITPR3, JAG1, JCAD, KCTD15, KHDRBS3, KIAA1549, KIAA1958, KIF21A, KIF3A, KNOP1, KNTC1, KRT25, LAMB1, LARS2, LDHA, LMLN, LPL, LRRN1, LTA4H, LUM, LYZ, MAFG,
MAL2, MAP1B, MAP6, MAPK8IP2, MAPRE2, MCM3, MCM4, MED26, MICAL2, MPDZ, MPHOSPH9, MROH2B, MSL3, MTCH2, MTCL1, MTF2, MTMR11, MYCL, MYCLP1, MYLIP, NADK2, NCOA6, NDUFAF6, NET1, NID1,
NKAPL, NPHP4, NR2C1, NREP, NUCB2, NUDCD1, NUP54, NUP93, NUSAP1, ODF2, OLA1, OLR1, ORC2, OSBPL8, OXSR1, OXTR, PAG1, PDE1A, PDE4DIP, PDHA1, PEX1, PGM2L1, PILRB, PLXDC1, PNPO,
POFUT4, POLR1F, POM121, POM121B, POM121C, POT1, PPFIA2, PPP1R12A, PRKCQ, PRSS37, PSD3, PSMG4, PTCD3, PTK2, PUS7, R3HDM1, RAB17, RAD23B, RAD51C, RAE1, RANBP10, RBM10, RBM15, RBM6, RCC2,
RCL1, RECK, RFC4, RGS16, RGS5, RIMKLA, RNH1, RPS6KB1, RRP15, RSAD1, RTN3, RUBCN, SACK1D, SACK1H, SACS, SAMD5, SBNO2, SDS, SEC23IP, SETD1A, SETD3, SETD5, SKP2, SLC25A22, SLC25A5,
SLC26A6, SLC39A2, SLC8B1, SMAP1, SMARCC1, SMC3, SMC4, SNX27, SORL1, SOS2, SOX4, SOX6, SPATC1L, SPATS2L, SRXN1, STMN1, STX11, STX3, SUN1, SYT11, TANC2, TENT5A, TET3, TGFBRAP1, THOC2,
THY1, TIGD3, TIMMDC1, TLNRD1, TMEM144, TMEM184C, TMEM70, TMSB4X, TRIM31, TSFM, TSHZ1, TSPAN5, TTL, UAP1, UBE2D2, UCP2, UGP2, VAMP4, VHL, WASF1, WASF3, WDCP, WDR20, WIPI1, XPO6,
ZBTB24, ZCCHC12, ZCCHC18, ZEB1, ZFC3H1, ZFP62, ZHX3, ZMYND8, ZNF212, ZNF670, ZNRF2, ZXDC
